myotubes
Homo sapiens, Harmonizome dataset GeneRIF Biological Term Annotations

Set type: biological term
Association: gene-biological term associations from literature-supported statements describing functions of genes
Measurement: association by literature curation

Genes (62):
- MIR199A1 (microRNA 199a-1)
- IGF1 (insulin like growth factor 1)
- MTM1 (myotubularin 1)
- RXRA (retinoid X receptor alpha)
- AKT1 (AKT serine/threonine kinase 1)
- CAND2 (cullin associated and neddylation dissociated 2 (putative))
- NPHS1 (NPHS1 adhesion molecule, nephrin)
- PPARD (peroxisome proliferator activated receptor delta)
- MLYCD (malonyl-CoA decarboxylase)
- TBPL2 (TATA-box binding protein like 2)
- AKT1S1 (AKT1 substrate 1)
- FAT1 (FAT atypical cadherin 1)
- DYSF (dysferlin)
- GABARAP (GABA type A receptor-associated protein)
- PPARGC1A (PPARG coactivator 1 alpha)
- APP (amyloid beta precursor protein)
- ATP2A1 (ATPase sarcoplasmic/endoplasmic reticulum Ca2+ transporting 1)
- IRS2 (insulin receptor substrate 2)
- DUX4 (double homeobox 4)
- APPL1 (adaptor protein, phosphotyrosine interacting with PH domain and leucine zipper 1)
- MRTFB (myocardin related transcription factor B)
- CNR1 (cannabinoid receptor 1)
- MTMR12 (myotubularin related protein 12)
- DMPK (DM1 protein kinase)
- GYS1 (glycogen synthase 1)
- PC (pyruvate carboxylase)
- PLEKHM3 (pleckstrin homology domain containing M3)
- ANGPTL4 (angiopoietin like 4)
- MTOR (mechanistic target of rapamycin kinase)
- TRPV2 (transient receptor potential cation channel subfamily V member 2)
- SPARC (secreted protein acidic and cysteine rich)
- NRF1 (nuclear respiratory factor 1)
- ORAI1 (ORAI calcium release-activated calcium modulator 1)
- MAPT (microtubule associated protein tau)
- ZBTB42 (zinc finger and BTB domain containing 42)
- IRS1 (insulin receptor substrate 1)
- FGF21 (fibroblast growth factor 21)
- ACTA1 (actin alpha 1, skeletal muscle)
- YAP1 (Yes1 associated transcriptional regulator)
- NFKB1 (nuclear factor kappa B subunit 1)
- SNTA1 (syntrophin alpha 1)
- RAPSN (receptor associated protein of the synapse)
- DUX4L1 (double homeobox 4 like 1 (pseudogene))
- CKLF (chemokine like factor)
- CACNA1S (calcium voltage-gated channel subunit alpha1 S)
- LPL (lipoprotein lipase)
- MUSK (muscle associated receptor tyrosine kinase)
- MAPK14 (mitogen-activated protein kinase 14)
- DCN (decorin)
- DMD (dystrophin)
- IFNG (interferon gamma)
- GNAI2 (G protein subunit alpha i2)
- RYR1 (ryanodine receptor 1)
- TRMU (tRNA mitochondrial 2-thiouridylase)
- JPH2 (junctophilin 2)
- SOD2 (superoxide dismutase 2)
- GSK3A (glycogen synthase kinase 3 alpha)
- PPP1R3B (protein phosphatase 1 regulatory subunit 3B)
- FSTL1 (follistatin like 1)
- ADIPOQ (adiponectin, C1Q and collagen domain containing)
- TNFRSF12A (TNF receptor superfamily member 12A)
- PABPN1 (poly(A) binding protein nuclear 1)
